Organism: Drosophila melanogaster
Source: FlyBase phenotype annotations (phenotypic class, or the anatomical structure affected)

Genes whose perturbation gives this phenotype (2):
- tkv (thickveins): tkv<8> (embryonic stage) PMID:7720555
- unpg (unplugged): unpg<r37> PMID:8582298; unpg<r225> PMID:8582298; unpg<r1> PMID:8582298

Phenotype: embryonic/larval ganglionic tracheal branch 5
Any embryonic/larval ganglionic tracheal branch (FBbt:00000325) that is part of some tracheal metamere 5 (FBbt:00005030).
Identifier: FBbt:00000331
Synonyms: GB5
Parent terms: is a embryonic/larval ganglionic tracheal branch; part of tracheal metamere 5
